Organism: Mus musculus
Source: miEAA, GO Annotations indirect mature

microRNAs (3):
- mmu-miR-15a-5p
- mmu-miR-17-5p
- mmu-miR-1a-3p

microRNA set: interferon-alpha production (GO:0032607)
